# TESK1 (testis associated actin remodelling kinase 1)

Organism: Homo sapiens
Source: KEA3, PhosphoSitePlus 2021 library
Content: substrates from PhosphoSitePlus

Substrates (1):
- CFL1 (cofilin 1)
